Organism: Sus scrofa
Source: Gene Ontology annotations
Aspect: biological process
Evidence codes: IEA electronic annotation

Genes annotated directly: involved in, IEA (5):
- BMP7 (bone morphogenetic protein 7)
- JAG1 (jagged canonical Notch ligand 1)
- HEY2 (hes related family bHLH transcription factor with YRPW motif 2)
- NOTCH1 (notch receptor 1)
- HAND1 (heart and neural crest derivatives expressed 1)

Further genes annotated to more specific terms (27):
NRP2, NRP1, TBX20, HES1, ADAMTS19, SMAD6, PROX1, SOX11, SLIT3, TGFBR1, LRP2, HEYL, SOX4, ROBO2, ZFPM2, ENG, SEMA3C, SMAD7, SLIT2, ISL1, NKX2-5, ID2, GATA6, ZFPM1, SMAD4,
GATA4, APLNR

GO term: cardiac septum morphogenesis
The process in which the anatomical structure of a cardiac septum is generated and organized. A cardiac septum is a partition that separates parts of the heart.
Identifier: GO:0060411
Synonyms: heart septum morphogenesis
Parent terms: is a anatomical structure morphogenesis; part of cardiac chamber morphogenesis; part of cardiac septum development
Child terms with annotated genes: outflow tract septum morphogenesis (13); foramen ovale closure (1); ventricular septum morphogenesis (19); atrial septum morphogenesis (7)
